BINOSPIRONE
Homo sapiens, Probes & Drugs

Targets (5):
- HTR1B (5-hydroxytryptamine receptor 1B): biochemical pActivity 5.34
- HTR3A (5-hydroxytryptamine receptor 3A): biochemical pActivity 6.0
- HTR2A (5-hydroxytryptamine receptor 2A): biochemical pActivity 5.79
- ALDH1A1 (aldehyde dehydrogenase 1 family member A1): biochemical pActivity 4.55
- HTR1A (5-hydroxytryptamine receptor 1A): biochemical pActivity 8.06
